Cell type: Epithelial cell, Kidney, Transcription Factor Wilms Tumor 1
Species: Mus musculus
Database: CellMarker 2.0
Cell Ontology: CL:0000066
Papers: Expansion of the renal capsular stroma, ureteric bud branching defects and cryptorchidism in mice with Wilms tumor 1 gene deletion in the stromal compartment of the developing kidney. The Journal of pathology 2020 (PMID 32715478)
Tissue: Kidney
Condition: Transcription Factor Wilms Tumor 1

Marker genes (1):
- Cdh1 (cadherin 1): experiment (PMID 32715478)
